# Mental retardation X-linked 14

Organism: Homo sapiens
Source: Enrichr library Rare Diseases AutoRIF Gene Lists
Set type: genes associated with a disease
Resource: https://amp.pharm.mssm.edu/geneshot/

Genes (307):
ABCB7, ABCD1, ABCD2, ABCD3, ABCD4, ABR, ACADL, ACOXL, ADA, ADAM23, ADAR, ADIPOQ, ADO, AFF2, ALAS2, ALK, ALMS1, ALS2, AMN, ANKRD11, ANKRD31, APRT, ARFGEF2, ARX, ASL,
ATL1, ATM, ATP6AP2, ATP7A, ATP7B, ATR, ATRX, AVEN, BAX, BCL2, BCL2L11, BDNF, BHLHA9, BOLL, BROX, BRWD3, C2, C3, C5, C6, CA1, CA2, CACNA1C, CAD, CARS1,
CASK, CCL2, CCL4, CCS, CD19, CD34, CD4, CDK5, CDKL5, CEL, CFD, CFTR, CGGBP1, CHAT, CHEK1, CHM, CHRNA5, CHRNA7, CIC, CIT, CLC, CLCN5, CMAS, CNP, COBL,
COL4A5, CREB1, CRK, CRP, CRYAB, CSTF2, CTCF, CX3CL1, CXCL1, CYBB, CYFIP1, CYFIP2, DAXX, DCX, DLAT, DLG1, DLG4, DMD, DMKN, DSE, EEF1B2, EGFR, EGR2, EIF4E, ELK1,
EMB, EXO1, F8, F9, FAM117B, FAT1, FBXO45, FGF1, FGF11, FGF12, FGF13, FGF14, FGG, FHIT, FKBP5, FLNA, FMR1, FOXG1, FOXP3, FXR1, FXR2, FZD5, G6PD, GABRB3, GAK,
GAL, GALR1, GATAD2B, GCG, GDI1, GDNF, GHRL, GLA, GPI, GPR143, GPR155, GRM5, GZF1, HAX1, HCLS1, HDAC3, HFE, HLA-A, HLA-B, HMGCR, HNRNPK, HOOK1, HP, HPD, HPRT1,
HTT, IDE, IDH1, IDS, IDUA, IGF1, IL1RAPL1, INS, ITPR1, JAKMIP1, KCMF1, KCNH6, KDM5C, KIT, KLF7, KNG1, L1CAM, LAMP2, LMNA, LRRC4C, MAGT1, MAOA, MAOB, MAP1B, MAP2,
MBNL1, MBP, MECP2, MED12, MEN1, MESP2, MGMT, MIP, MPG, MPI, MRPL19, MTHFR, MTOR, MTR, MYCN, MYL1, NCOR1, NDEL1, NDP, NDUFS1, NES, NEXMIF, NF1, NF2, NGF,
NLGN2, NME1, NOS2, NOVA1, NPHP1, NR0B1, NRXN1, NSD1, NTNG1, NUFIP2, NXF5, OCRL, OPHN1, OSCAR, PABPN1, PAFAH1B1, PAH, PAK2, PAK3, PDC, PDE4D, PDHA1, PDHB, PDHX, PDXK,
PF4, PGD, PGK1, PHF6, PIK3CA, PIP, PLP2, PMP22, PNP, POF1B, POLE, POLG, POMC, POU3F4, PPIE, PQBP1, PRKD1, PRKN, PRPF8, PTEN, PTER, PTGS2, PTH, PTH2R, RAC1,
RBBP4, REN, RET, RHO, RNF182, RPE, SACS, SATB2, SCARB1, SCD, SCT, SH2B1, SHANK3, SHBG, SHOX, SIN3A, SLC16A2, SLC2A1, SLC6A8, SLC9A6, SMARCA4, SMC3, SNRPN, SNURF, SOD1,
SP2, SRY, ST14, STAG2, STAR, STH, STS, STXBP1, SUMF1, TBX22, TCF7L2, TERT, TG, TNF, TRAPPC2, TRARG1, TSHR, TSPAN2, TTK, UBE2A, UBE3A, UBR4, USP6, VCX, VCY,
VIP, VPS13B, XIAP, YWHAE, ZDHHC15, ZNF407, ZNF711
